Phenotype: resistance to chemicals (fluconazole)
Species: Candida albicans SC5314
Database: Candida Genome Database phenotype annotations
Parent terms: is a resistance to chemicals

Genes whose perturbation gives this phenotype (1):
- GSC1 (1,3-beta-glucan synthase): null, heterozygous diploid, classical genetics, increased susceptibility to fluconazole in a biofilm PMID:21666076
